Conus omaria: curated Gene Ontology annotations
Source: UniProt-GOA
Evidence codes: EXP inferred from experiment

extracellular region (cellular component, GO:0005576)
- P0C1R7 (Alpha-conotoxin OmIA): located in, EXP PMID:16803900
